Set: Renal Medullary Carcinoma
Species: Homo sapiens
Database: Harmonizome dataset DisGeNET Gene-Disease Associations
Link: https://www.disgenet.org/browser/0/1/0/C4049328
Set type: disease
Association: gene-disease associations curated from genetic association studies
Measurement: genetic association by data aggregation from genome-wide association and other genetic association studies

Genes (12):
SMARCB1, VEGFA, CD274, ABL1, PTEN, MTTP, MTOR, CCND1, SMARCA1, SCT, ALK, VCL
